Organism: Mus musculus
Source: MSigDB 2026.2.Mm, GO biological process

Members (1655):
Abca1, Abca12, Abca13, Abca14, Abca15, Abca16, Abca17, Abca2, Abca3, Abca4, Abca5, Abca6, Abca7, Abca8a, Abca8b, Abca9, Abcb10, Abcb11, Abcb1a, Abcb1b, Abcb4, Abcb5, Abcb6, Abcb7, Abcb8,
Abcb9, Abcc1, Abcc10, Abcc12, Abcc2, Abcc3, Abcc4, Abcc5, Abcc6, Abcc8, Abcc9, Abcd1, Abcd2, Abcd3, Abcd4, Abcg1, Abcg2, Abcg3, Abcg4, Abcg5, Abcg8, Abl1, Acacb, Ace, Ace2,
Acsl1, Acsl5, Acsl6, Adam22, Adcy10, Adcyap1r1, Adipoq, Adipor2, Adrb1, Adrb2, Adrm1, Afg3l2, Ager, Agrn, Agt, Agtr1a, Ahi1, Ahr, AI182371, Ak1, Akap5, Akap6, Akap7, Akt1, Akt2,
Alg10, Alox5, Amigo1, Ank, Ank1, Ank2, Ank3, Ano1, Ano10, Ano2, Ano4, Ano5, Ano6, Ano7, Ano8, Ano9, Anxa5, Anxa6, Aoc3, Ap3b1, Ap3b2, Ap3d1, Aplnr, Apol10a, Apol10b,
Apol11a, Apol11b, Apol7a, Apol7b, Apol7c, Apol7e, Apol8, Apol9a, Apol9b, Appl1, Appl2, Aqp1, Aqp11, Aqp12, Aqp2, Aqp3, Aqp4, Aqp5, Aqp6, Aqp7, Aqp8, Aqp9, Arc, Arf1, Arg1,
Arg2, Arhgef11, Arl6ip1, Arl6ip5, Arln, Asic1, Asic2, Asic3, Asic4, Asic5, Asph, Aspscr1, Atg5, Atg5lrt, Atox1, Atp12a, Atp13a1, Atp13a2, Atp13a3, Atp13a4, Atp13a5, Atp1a1, Atp1a2, Atp1a3, Atp1a4,
Atp1b1, Atp1b2, Atp1b3, Atp2a1, Atp2a2, Atp2a3, Atp2b1, Atp2b2, Atp2b3, Atp2b4, Atp2c1, Atp2c2, Atp4a, Atp4b, Atp5f1a, Atp5f1b, Atp5f1d, Atp5f1e, Atp5mc1, Atp5mc2, Atp5mc3, Atp5me, Atp5mg, Atp5pb, Atp5pd,
Atp5pf, Atp6ap1, Atp6ap2, Atp6v0a1, Atp6v0a2, Atp6v0a4, Atp6v0b, Atp6v0c, Atp6v0d1, Atp6v0d2, Atp6v0e, Atp6v0e2, Atp6v1a, Atp6v1b1, Atp6v1b2, Atp6v1c1, Atp6v1c2, Atp6v1d, Atp6v1e1, Atp6v1e2, Atp6v1f, Atp6v1g1, Atp6v1g2, Atp6v1g3, Atp6v1h,
Atp7a, Atp7b, Atp8b1, Atpsckmt, Atraid, AU018091, Azin1, Azin2, Bak1, Bax, Bcl2, Bcl2a1a, Bcl2a1d, Bcl2l1, Bcl2l10, Bcl2l2, Bcr, Bdkrb1, Best1, Best2, Best3, Bhlha15, Bin1, Bloc1s3, Bloc1s6,
Bmp4, Bok, Bpifa1, Bpifa5, Braf, Bsnd, C1qtnf12, C1qtnf2, C2cd5, C2cd6, C3, C6, C7, C8a, C8b, C8g, C9, Cab39, Cabp1, Cachd1, Cacna1a, Cacna1b, Cacna1c, Cacna1d, Cacna1e,
Cacna1f, Cacna1g, Cacna1h, Cacna1i, Cacna1s, Cacna2d1, Cacna2d2, Cacna2d3, Cacna2d4, Cacnb1, Cacnb2, Cacnb3, Cacnb4, Cacng1, Cacng2, Cacng3, Cacng4, Cacng5, Cacng6, Cacng7, Cacng8, Calca, Calhm1, Calhm2, Calhm3,
Calhm4, Calhm5, Calhm6, Calm1, Calm2, Calm3, Calml3, Camk2d, Capn10, Capn3, Car2, Cartpt, Casq1, Casq2, Casr, Catsper1, Catsper2, Catsper3, Catsper4, Cav1, Cav3, Cbarp, Ccdc51, Ccl19, Ccl21a,
Ccl21b, Ccl3, Ccn2, Ccr5, Ccr7, Cd19, Cd2ap, Cd36, Cd4, Cd63, Cdh17, Cemip, Cers1, Cfl1, Cftr, Chd7, Cherp, Chgb, Chp1, Chp2, Chrm5, Chrna1, Chrna10, Chrna2, Chrna3,
Chrna4, Chrna5, Chrna6, Chrna7, Chrna9, Chrnb1, Chrnb2, Chrnb3, Chrnb4, Chrnd, Chrne, Chrng, Clca1, Clca2, Clca3a1, Clca3a2, Clca3b, Clca4a, Clca4b, Clcc1, Clcn1, Clcn2, Clcn3, Clcn4, Clcn5,
Clcn6, Clcn7, Clcnka, Clcnkb, Cldn17, Cldn3, Clec4b1, Clic1, Clic3, Clic4, Clic5, Clic6, Clip3, Cln3, Cln8, Cltrn, Cnga1, Cnga2, Cnga3, Cnga4, Cngb1, Cngb3, Cnih2, Cnih3, Cnksr3,
Cnnm1, Cnnm2, Cnnm3, Cnnm4, Coa8, Col6a1, Commd1, Coro1a, Cox4i2, Cox5a, Cox7a1, Cpox, Cpt1b, Cpt2, Cracr2a, Crbn, Crebl2, Crh, Crhbp, Ctnnd1, Ctns, Ctss, Cttnbp2nl, Cx3cl1, Cxcl10,
Cxcl9, Cxcr3, Cyb561, Cyb561a3, Cyb561d1, Cyb561d2, Cyba, Cybrd1, Cyc1, Dapk1, Ddit3, Dhrs7c, Diaph1, Dlg1, Dlg4, Dmd, Dmxl2, Dnajc15, Dnajc19, Dnlz, Dnm2, Dpp10, Dpp6, Drd1, Drd2,
Drd3, Dtnbp1, Dysf, Edn1, Edn3, Ednra, Ednrb, Ehd3, Emb, Enpp1, Epm2a, Epo, Erbb3, Erbb4, Erfe, Erln, Ero1a, Esr1, Exoc4, Exoc7, F2, F2r, F2rl3, Fabp1, Fabp5,
Faim2, Fasl, Fbxo11, Fcrl5, Ffar1, Ffar4, Fgf12, Fgf13, Fgf14, Fgf15, Fgf2, Fgf21, Fhl1, Fkbp1a, Fkbp1b, Flna, Flvcr1, Flvcr2, Fmr1, Fxn, Fxyd1, Fxyd2, Fxyd3, Fxyd4, Fxyd5,
Fxyd6, Fxyd7, Fyn, G6pd2, G6pdx, Gabra1, Gabra2, Gabra3, Gabra4, Gabra5, Gabra6, Gabrb1, Gabrb2, Gabrb3, Gabrd, Gabre, Gabrg1, Gabrg2, Gabrg3, Gabrp, Gabrq, Gabrr1, Gabrr2, Gabrr3, Gas6,
Gc, Gfap, Gh, Ghitm, Gimap3, Gimap5, Gip, Gja1, Gja10, Gja3, Gja4, Gja5, Gja6, Gja8, Gjb1, Gjb2, Gjb3, Gjb4, Gjb5, Gjb6, Gjc1, Gjc2, Gjc3, Gjd2, Gjd3,
Gjd4, Gje1, Glp1r, Glra1, Glra2, Glra3, Glra4, Glrb, Gm28040, Gm4984, Gm5134, Gnb2, Gopc, Gp1ba, Gp1bb, Gp5, Gp9, Gpc3, Gper1, Gpm6a, Gpr155, Gpr35, Gpr39, Gpr89, Grb10,
Gria1, Gria2, Gria3, Gria4, Grid1, Grid2, Grik1, Grik2, Grik3, Grik4, Grik5, Grin1, Grin2a, Grin2b, Grin2c, Grin2d, Grin3a, Grin3b, Grina, Grip1, Grk2, Grk6, Grm1, Grm6, Grm7,
Grpel1, Grpel2, Grxcr1, Gsdma, Gsdma2, Gsdma3, Gsdmc, Gsdmc2, Gsdmc3, Gsdmc4, Gsdmd, Gsdme, Gsg1l, Gsk3a, Gstm7, Gsto1, Hamp, Hamp2, Hc, Hcn1, Hcn2, Hcn3, Hcn4, Heph, Hif1a,
Hk1, Hk2, Hnf1a, Hpca, Hpn, Hpse, Hrc, Hrh1, Hsp90aa1, Hspa4, Hspa5, Hspa8, Hspa9, Htr2a, Htr2b, Htr2c, Htr3a, Htr3b, Hvcn1, Ibtk, Ifng, Ift20, Iftap, Igf1, Ikbkb,
Il13, Il1b, Il4, Inpp5k, Ins1, Ins2, Insr, Ipo8, Irs1, Irs2, Iscu, Itgav, Itgb1, Itgb3, Itln1, Itpr1, Itpr2, Itpr3, Jph3, Jsrp1, Kcna1, Kcna10, Kcna2, Kcna3, Kcna4,
Kcna5, Kcna6, Kcna7, Kcnab1, Kcnab2, Kcnab3, Kcnb1, Kcnb2, Kcnc1, Kcnc2, Kcnc3, Kcnc4, Kcnd1, Kcnd2, Kcnd3, Kcne1, Kcne2, Kcne3, Kcne4, Kcne5, Kcnf1, Kcng1, Kcng2, Kcng3, Kcng4,
Kcnh1, Kcnh2, Kcnh3, Kcnh4, Kcnh5, Kcnh6, Kcnh7, Kcnh8, Kcnip1, Kcnip2, Kcnip3, Kcnip4, Kcnj1, Kcnj10, Kcnj11, Kcnj12, Kcnj13, Kcnj14, Kcnj15, Kcnj16, Kcnj2, Kcnj3, Kcnj4, Kcnj5, Kcnj6,
Kcnj8, Kcnj9, Kcnk1, Kcnk10, Kcnk12, Kcnk13, Kcnk15, Kcnk16, Kcnk18, Kcnk2, Kcnk3, Kcnk4, Kcnk5, Kcnk6, Kcnk7, Kcnk9, Kcnma1, Kcnmb1, Kcnmb2, Kcnmb3, Kcnmb4, Kcnn1, Kcnn2, Kcnn3, Kcnn4,
Kcnq1, Kcnq2, Kcnq3, Kcnq4, Kcnq5, Kcnrg, Kcns1, Kcns2, Kcns3, Kcnt1, Kcnt2, Kcnu1, Kcnv1, Kcnv2, Kel, Kif5b, Kiss1r, Klf15, Lamp1, Lamp2, Large1, Lasp1, Lck, Lcn2, Lep,
Letm1, Letm2, Lgi1, Lhcgr, Lime1, Lmbrd1, Lonp2, Lrp2, Lrp6, Lrrc26, Lrrc38, Lrrc52, Lrrc55, Lrrc8a, Lrrc8b, Lrrc8c, Lrrc8d, Lrrc8e, Lyn, Magt1, Maip1, Map3k7, Mapk14, Mcl1, Mcoln1,
Mcoln2, Mcoln3, Mcu, Mcub, Mcur1, Mef2a, Met, Mettl21c, Mfn2, Mfsd1, Mfsd10, Mfsd12, Mfsd14a, Mfsd14b, Mfsd2a, Mfsd2b, Mfsd3, Mfsd4a, Mfsd4b1, Mfsd4b4, Mfsd4b5, Mfsd8, Mfsd9, Micu1, Micu2,
Micu3, Mink1, Mip, Mmgt1, Mmgt2, Mmp9, Mpc1, Mpc2, Mpeg1, Mpv17, Mrln, Mrpl18, Mrs2, Ms4a1, Ms4a2, mt-Atp6, mt-Atp8, mt-Co1, mt-Co2, mt-Co3, mt-Cytb, mt-Nd1, mt-Nd2, mt-Nd3, mt-Nd4,
mt-Nd4l, mt-Nd5, mt-Nd6, Mtnr1b, Mtor, Myc, Myo5a, Myo5b, Nalcn, Nalf1, Nalf2, Nat3, Ncs1, Ndufa10, Ndufa2, Ndufb7, Ndufs1, Ndufs2, Ndufs3, Ndufs4, Ndufs7, Ndufs8, Ndufv1, Ndufv2, Nedd4,
Nedd4l, Nek4, Nfe2l2, Nfkbie, Ngf, Nherf1, Nherf2, Nipa1, Nipa2, Nipal1, Nipal2, Nipal3, Nipal4, Nipsnap2, Nlgn1, Nlgn3, Nmur2, Nnt, Nol3, Nos1, Nppa, Npsr1, Nr3c2, Nr4a3, Ntsr1,
Oaz1, Oaz2, Oaz3, Oca2, Ocln, Oga, Opa1, Opn3, Oprk1, Oprl1, Oprm1, Orai1, Orai2, Orai3, Osbpl8, Oscp1, Osr1, Ostn, Otop1, Otop2, Otop3, Oxsr1, P2rx1, P2rx2, P2rx3,
P2rx4, P2rx5, P2rx6, P2rx7, P2ry12, P2ry6, Pacc1, Pam16, Panx1, Panx2, Panx3, Park7, Pawr, Pcsk9, Pcyox1, Pde4b, Pde4d, Pdpk1, Pdzk1ip1, Pea15a, Per2, Pex1, Pex10, Pex12, Pex13,
Pex14, Pex16, Pex2, Pex26, Pex39, Pex5, Pex5l, Pex6, Pex7, Pfpl, Phb2, Pid1, Piezo1, Piezo2, Pik3c2a, Pik3cg, Pim1, Pink1, Pirt, Pkd1, Pkd1l1, Pkd1l2, Pkd1l3, Pkd2, Pkd2l1,
Pkd2l2, Pkdrej, Pla2g6, Plcb1, Plcb2, Plcb3, Plce1, Plcg1, Plcg2, Plch1, Plch2, Plcl1, Plcl2, Pln, Plp1, Pml, Pnpt1, Pou2f2, Pou3f3, Pou4f2, Ppargc1a, Ppp3ca, Ppp3cb, Ppp3cc, Ppp3r1,
Ppp3r2, Prf1, Prkca, Prkcb, Prkcd, Prkce, Prkci, Prkd1, Prkg1, Prnp, Prrt1, Prss8, Psen1, Psen2, Psmc1, Psmc2, Psmc3, Psmc4, Psmc5, Psmc6, Psmd1, Psmd11, Psmd12, Psmd13, Psmd14,
Psmd2, Psmd3, Psmd7, Psmd8, Ptafr, Pten, Ptgdr2, Ptger2, Ptger3, Ptger4, Pth, Ptk2b, Ptpn11, Ptpn22, Ptpn3, Ptpn6, Ptprc, Ptprm, Rab11a, Rab4b, Racgap1, Ralbp1, Rangrf, Rap1a, Rapgef3,
Rasa1, Rasgrf1, Rasgrf2, Rbp4, Reln, Rem1, Repin1, Rgn, Rgs2, Rgs4, Rgs7, Rgs9, Rhag, Rhbg, Rhcg, Rhd, Rhoq, Rnasek, Rnasel, Romo1, Rph3a, Rps6kb1, Rtn2, Ryr1, Ryr2,
Ryr3, S100a1, S100a6, Samm50, Scara5, Scarb1, Scn10a, Scn11a, Scn1a, Scn1b, Scn2a, Scn2b, Scn3a, Scn3b, Scn4a, Scn4b, Scn5a, Scn7a, Scn8a, Scn9a, Scnn1a, Scnn1b, Scnn1g, Sco1, Sec61a1,
Sec61a2, Sec61b, Sec61g, Sec62, Sec63, Selenon, Septin2, Septin7, Sesn2, Sestd1, Sfxn1, Sfxn2, Sfxn3, Sfxn4, Sfxn5, Sgcb, Sh2b2, Shisa9, Shoc2, Sirt6, Slc10a6, Slc11a1, Slc11a2, Slc12a1, Slc12a2,
Slc12a3, Slc12a4, Slc12a5, Slc12a6, Slc12a7, Slc12a8, Slc12a9, Slc13a1, Slc13a2, Slc13a3, Slc13a4, Slc13a5, Slc14a1, Slc14a2, Slc15a1, Slc15a2, Slc15a3, Slc15a4, Slc15a5, Slc16a1, Slc16a10, Slc16a11, Slc16a12, Slc16a13, Slc16a14,
Slc16a2, Slc16a3, Slc16a4, Slc16a5, Slc16a6, Slc16a7, Slc16a8, Slc16a9, Slc17a1, Slc17a2, Slc17a3, Slc17a4, Slc17a5, Slc17a6, Slc17a7, Slc17a8, Slc17a9, Slc18a1, Slc18a2, Slc18a3, Slc18b1, Slc19a1, Slc19a2, Slc19a3, Slc1a1,
Slc1a2, Slc1a3, Slc1a4, Slc1a5, Slc1a6, Slc1a7, Slc20a1, Slc20a2, Slc22a1, Slc22a12, Slc22a13, Slc22a14, Slc22a15, Slc22a16, Slc22a17, Slc22a18, Slc22a19, Slc22a2, Slc22a20, Slc22a21, Slc22a22, Slc22a23, Slc22a26, Slc22a27, Slc22a28,
Slc22a29, Slc22a3, Slc22a30, Slc22a4, Slc22a5, Slc22a6, Slc22a7, Slc22a8, Slc23a1, Slc23a2, Slc23a3, Slc23a4, Slc24a1, Slc24a2, Slc24a3, Slc24a4, Slc24a5, Slc25a1, Slc25a10, Slc25a11, Slc25a12, Slc25a13, Slc25a14, Slc25a15, Slc25a16,
Slc25a17, Slc25a18, Slc25a19, Slc25a2, Slc25a20, Slc25a21, Slc25a22, Slc25a23, Slc25a24, Slc25a25, Slc25a26, Slc25a27, Slc25a28, Slc25a29, Slc25a3, Slc25a30, Slc25a31, Slc25a32, Slc25a33, Slc25a35, Slc25a36, Slc25a37, Slc25a38, Slc25a39, Slc25a4,
Slc25a40, Slc25a41, Slc25a42, Slc25a43, Slc25a44, Slc25a45, Slc25a47, Slc25a48, Slc25a5, Slc25a51, Slc25a53, Slc25a54, Slc26a1, Slc26a10, Slc26a11, Slc26a2, Slc26a3, Slc26a4, Slc26a5, Slc26a6, Slc26a7, Slc26a8, Slc26a9, Slc27a1, Slc27a4,
Slc27a5, Slc28a1, Slc28a2, Slc28a2b, Slc28a3, Slc29a1, Slc29a2, Slc29a3, Slc29a4, Slc2a1, Slc2a10, Slc2a12, Slc2a13, Slc2a2, Slc2a3, Slc2a4, Slc2a5, Slc2a6, Slc2a7, Slc2a8, Slc2a9, Slc30a1, Slc30a10, Slc30a2, Slc30a3,
Slc30a4, Slc30a5, Slc30a6, Slc30a7, Slc30a8, Slc30a9, Slc31a1, Slc31a2, Slc32a1, Slc33a1, Slc34a1, Slc34a2, Slc34a3, Slc35a1, Slc35a2, Slc35a3, Slc35a4, Slc35a5, Slc35b1, Slc35b2, Slc35b3, Slc35b4, Slc35c1, Slc35c2, Slc35d1,
Slc35d2, Slc35d3, Slc35e1, Slc35e2, Slc35e3, Slc35e4, Slc35f1, Slc35f2, Slc35f6, Slc35g1, Slc35g3, Slc36a1, Slc36a2, Slc36a3, Slc36a4, Slc37a1, Slc37a2, Slc37a3, Slc37a4, Slc38a1, Slc38a10, Slc38a11, Slc38a2, Slc38a3, Slc38a4,
Slc38a5, Slc38a6, Slc38a7, Slc38a8, Slc38a9, Slc39a1, Slc39a10, Slc39a11, Slc39a12, Slc39a13, Slc39a14, Slc39a2, Slc39a3, Slc39a4, Slc39a5, Slc39a6, Slc39a7, Slc39a8, Slc39a9, Slc3a1, Slc3a2, Slc40a1, Slc41a1, Slc41a2, Slc41a3,
Slc43a1, Slc43a2, Slc43a3, Slc44a1, Slc44a2, Slc44a3, Slc44a4, Slc44a5, Slc45a1, Slc45a2, Slc45a3, Slc45a4, Slc46a1, Slc46a2, Slc46a3, Slc47a1, Slc47a2, Slc48a1, Slc49a3, Slc4a1, Slc4a10, Slc4a11, Slc4a2, Slc4a3, Slc4a4,
Slc4a5, Slc4a7, Slc4a8, Slc4a9, Slc50a1, Slc51a, Slc51b, Slc5a1, Slc5a10, Slc5a11, Slc5a12, Slc5a2, Slc5a3, Slc5a4a, Slc5a4b, Slc5a5, Slc5a6, Slc5a7, Slc5a8, Slc5a9, Slc66a1, Slc6a1, Slc6a11, Slc6a12, Slc6a13,
Slc6a14, Slc6a15, Slc6a16, Slc6a17, Slc6a18, Slc6a19, Slc6a2, Slc6a20a, Slc6a20b, Slc6a21, Slc6a3, Slc6a4, Slc6a5, Slc6a6, Slc6a7, Slc6a8, Slc6a9, Slc7a1, Slc7a10, Slc7a11, Slc7a12, Slc7a13, Slc7a14, Slc7a15, Slc7a2,
Slc7a3, Slc7a4, Slc7a5, Slc7a6, Slc7a7, Slc7a8, Slc7a9, Slc8a1, Slc8a2, Slc8a3, Slc8b1, Slc9a1, Slc9a2, Slc9a3, Slc9a4, Slc9a5, Slc9a6, Slc9a7, Slc9a8, Slc9a9, Slc9b1, Slc9b2, Slc9c1, Slco1a1, Slco1a4,
Slco1a5, Slco1a6, Slco1a7, Slco1a8, Slco1b2, Slco1c1, Slco2a1, Slco2b1, Slco3a1, Slco4a1, Slco4c1, Slco5a1, Slco6c1, Slco6d1, Slmap, Sln, Smdt1, Smim43, Snap25, Snca, Snta1, Snx27, Sorbs1, Sort1, Spg7,
Sphk2, Spns1, Spns2, Spns3, Sri, Srp14, Srp54a, Srp54c, Stac, Stac2, Stac3, Steap2, Steap3, Steap4, Stim1, Stim2, Stimate, Sting1, Stk39, Stom, Stra6l, Strit1, Stxbp3, Stxbp4, Sumo1,
Surf1, Sv2a, Sv2b, Sv2c, Svop, Svopl, Syt1, Taco1, Tap1, Tap2, Tcaf1, Tcirg1, Tert, Tesc, Tfrc, Tgfb1, Tgfb2, Thbs1, Thy1, Timm17a, Timm17b, Timm21, Timm22, Timm23, Timm44,
Timm50, Tlr9, Tmbim1, Tmbim4, Tmbim6, Tmc1, Tmc2, Tmc3, Tmc4, Tmc5, Tmc6, Tmc7, Tmc8, Tmco1, Tmco3, Tmed10, Tmem109, Tmem120a, Tmem144, Tmem14c, Tmem150c, Tmem163, Tmem165, Tmem168, Tmem175,
Tmem184a, Tmem184b, Tmem184c, Tmem241, Tmem245, Tmem266, Tmem30a, Tmem37, Tmem38a, Tmem38b, Tmem43, Tmem44, Tmem63a, Tmem63b, Tmem63c, Tmem65, Tmem87a, Tmem94, Tnf, Tomm20, Tomm20l, Tomm22, Tomm34, Tomm40, Tomm40l,
Tomm7, Tomm70a, Tpcn1, Tpcn2, Tpte, Tram1, Tram1l1, Tram2, Trarg1, Trdn, Trib3, Trim37, Trip11, Trpa1, Trpc1, Trpc2, Trpc3, Trpc4, Trpc5, Trpc6, Trpc7, Trpm1, Trpm2, Trpm3, Trpm4,
Trpm5, Trpm6, Trpm7, Trpm8, Trpv1, Trpv2, Trpv3, Trpv4, Trpv5, Trpv6, Tsc1, Tsc2, Tspan13, Tspo2, Tst, Ttyh1, Ttyh2, Ttyh3, Tusc3, Ubash3b, Ubqln1, Ubr3, Uchl5, Ucp1, Ucp2,
Ucp3, Umod, Unc79, Unc80, Upk3b, Uqcrfs1, Uqcrh, Usp9x, Vamp2, Vdac1, Vdac2, Vdac3, Vdr, Vmp1, Wnk1, Wnk2, Wnk3, Wnk4, Wnt3a, Wwp2, Xcl1, Xcr1, Xpr1, Yes1, Ywhae,
Ywhaq, Zdhhc13, Zdhhc7, Zfand2b, Zfas1

Gene set: GOBP_TRANSMEMBRANE_TRANSPORT
transmembrane transport
Exact source: GO:0055085
